GO term: mesencephalic trigeminal nucleus development
Species: Rattus norvegicus
Database: Gene Ontology annotations
Description: The process whose specific outcome is the progression of the mesencephalic trigeminal nucleus over time, from its formation to the mature structure.
Identifier: GO:0021739
Parent terms: is a trigeminal sensory nucleus development
Aspect: biological process
Evidence codes: IEP expression pattern

Genes annotated directly (2):
- Grin3a (glutamate ionotropic receptor NMDA type subunit 3A): involved in, IEP PMID:16477151; IEP PMID:16709403
- Grin2a (glutamate ionotropic receptor NMDA type subunit 2A): involved in, IEP PMID:16477151
